Organism: Homo sapiens
Source: miEAA, GO Annotations indirect mature

microRNAs (1):
hsa-miR-24-3p

microRNA set: U1 snRNA 3'-end processing (GO:0034473)
